Organism: Homo sapiens
Source: Gene Ontology annotations
Aspect: biological process
Further genes annotated only to more specific terms: 700
Evidence codes: IBA biological aspect of ancestor; IEA electronic annotation; ISS sequence or structural similarity

Genes annotated directly (6):
- FOXJ1 (forkhead box J1): involved in, IEA; ISS (occurs in choroid plexus epithelial cell) PMID:9073514
- KRT8 (keratin 8): involved in, ISS; IEA
- LHX1 (LIM homeobox 1): involved in, ISS; IEA
- MANSC4 (MANSC domain containing 4): involved in, IBA
- SNAI2 (snail family transcriptional repressor 2): involved in, IEA; ISS PMID:18716062
- SPINT1 (serine peptidase inhibitor, Kunitz type 1): involved in, IBA

Genes annotated directly: involved in, IEA (10):
- ASCL3 (achaete-scute family bHLH transcription factor 3)
- ASCL5 (achaete-scute family bHLH transcription factor 5)
- BMP5 (bone morphogenetic protein 5)
- DCHS2 (dachsous cadherin-related 2)
- PLXNA2 (plexin A2)
- PLXNA4 (plexin A4)
- CDHR2 (cadherin related family member 2)
- FAT4 (FAT atypical cadherin 4)
- PDX1 (pancreatic and duodenal homeobox 1)
- ASCL4 (achaete-scute family bHLH transcription factor 4)

GO term: epithelium development
The process whose specific outcome is the progression of an epithelium over time, from its formation to the mature structure. An epithelium is a tissue that covers the internal or external surfaces of an anatomical structure.
Identifier: GO:0060429
Parent terms: is a tissue development; is a animal gross anatomical part developmental process
Child terms with annotated genes: neural plate development (2); morphogenesis of an epithelium (277); endothelium development (86); retinal pigment epithelium development (6); neural tube development (60); epithelial cell differentiation (439); embryonic heart tube development (56); oviduct epithelium development (1); pericardium development (10); lung epithelium development (13); somite development (31); mammary gland epithelium development (19); renal tubule development (63); otic vesicle development (7); kidney epithelium development (100); ureter urothelium development (2); skin epidermis development (63); epithelium regeneration (1)
